TMEM189-UBE2V1
Homo sapiens, miEAA, miRTarBase mature

microRNAs (143):
- hsa-miR-6890-5p
- hsa-miR-6847-5p
- hsa-miR-185-5p
- hsa-miR-496
- hsa-miR-6870-5p
- hsa-miR-761
- hsa-miR-7847-3p
- hsa-miR-362-3p
- hsa-miR-892c-5p
- hsa-miR-4525
- hsa-miR-8069
- hsa-miR-1275
- hsa-miR-4725-3p
- hsa-miR-625-5p
- hsa-miR-214-3p
- hsa-miR-4330
- hsa-miR-1236-5p
- hsa-miR-6838-5p
- hsa-miR-3191-3p
- hsa-miR-3619-5p
- hsa-miR-1322
- hsa-miR-3150b-3p
- hsa-miR-4445-5p
- hsa-miR-2114-5p
- hsa-miR-6738-5p
- hsa-miR-4779
- hsa-miR-584-5p
- hsa-miR-6878-5p
- hsa-miR-3202
- hsa-miR-6795-3p
- hsa-miR-6797-5p
- hsa-miR-6858-5p
- hsa-miR-199a-3p
- hsa-miR-940
- hsa-miR-6515-5p
- hsa-miR-6830-3p
- hsa-miR-4665-5p
- hsa-miR-548e-5p
- hsa-miR-147a
- hsa-miR-188-3p
- hsa-miR-6733-5p
- hsa-miR-16-5p
- hsa-miR-4306
- hsa-miR-4782-3p
- hsa-miR-4519
- hsa-miR-5698
- hsa-miR-219a-5p
- hsa-miR-4456
- hsa-miR-4438
- hsa-miR-4784
- hsa-miR-4644
- hsa-miR-140-3p
- hsa-miR-548z
- hsa-miR-3165
- hsa-miR-7976
- hsa-miR-4723-5p
- hsa-miR-2110
- hsa-miR-3144-5p
- hsa-miR-548ac
- hsa-miR-3179
- hsa-miR-6127
- hsa-miR-15b-5p
- hsa-miR-5192
- hsa-miR-7112-3p
- hsa-miR-4447
- hsa-miR-4271
- hsa-miR-5586-3p
- hsa-miR-3121-3p
- hsa-miR-4652-5p
- hsa-miR-1914-3p
- hsa-miR-5087
- hsa-miR-96-3p
- hsa-miR-329-3p
- hsa-miR-424-5p
- hsa-miR-636
- hsa-miR-1253
- hsa-miR-4291
- hsa-miR-1224-5p
- hsa-miR-6760-5p
- hsa-miR-199b-3p
- hsa-miR-758-5p
- hsa-miR-6810-5p
- hsa-miR-1228-3p
- hsa-miR-4761-5p
- hsa-miR-4510
- hsa-miR-3675-5p
- hsa-miR-548h-3p
- hsa-miR-4274
- hsa-miR-4711-3p
- hsa-miR-3174
- hsa-miR-4765
- hsa-miR-511-5p
- hsa-miR-548bb-3p
- hsa-miR-548d-3p
- hsa-miR-6130
- hsa-miR-218-5p
- hsa-miR-6780b-5p
- hsa-miR-216a-5p
- hsa-miR-8071
- hsa-miR-6129
- hsa-miR-6079
- hsa-miR-1272
- hsa-miR-3153
- hsa-miR-7111-5p
- hsa-miR-508-3p
- hsa-miR-6766-3p
- hsa-miR-195-5p
- hsa-miR-922
- hsa-miR-4472
- hsa-miR-3915
- hsa-miR-92a-2-5p
- hsa-miR-3617-3p
- hsa-miR-4688
- hsa-miR-4689
- hsa-miR-15a-5p
- hsa-miR-627-3p
- hsa-miR-5588-3p
- hsa-miR-6133
- hsa-miR-4433a-5p
- hsa-miR-3129-5p
- hsa-miR-6739-5p
- hsa-miR-497-5p
- hsa-miR-3065-3p
- hsa-miR-548m
- hsa-miR-6731-5p
- hsa-miR-604
- hsa-miR-4533
- hsa-miR-6743-5p
- hsa-miR-6716-5p
- hsa-miR-4693-3p
- hsa-miR-5194
- hsa-miR-4257
- hsa-miR-218-2-3p
- hsa-miR-1249-5p
- hsa-miR-6873-5p
- hsa-miR-5010-5p
- hsa-miR-34a-3p
- hsa-miR-8085
- hsa-miR-765
- hsa-miR-6795-5p
- hsa-miR-138-5p
- hsa-miR-6818-5p
- hsa-miR-6880-5p
